# rasgrp1

Organism: Homo sapiens
Source: Harmonizome dataset GeneRIF Biological Term Annotations
Set type: biological term
Association: gene-biological term associations from literature-supported statements describing functions of genes
Measurement: association by literature curation

RAS guanyl releasing protein 1 (calcium and DAG-regulated). This gene is a member of a family of genes characterized by the presence of a Ras superfamily guanine nucleotide exchange factor (GEF) domain. It functions as a diacylglycerol (DAG)-regulated nucleotide exchange factor specifically activating Ras through the exchange of bound GDP for GTP. It activates the Erk/MAP kinase cascade and regulates T-cells and B-cells development, homeostasis and differentiation. Alternatively spliced transcript variants encoding different isoforms have been identified. Altered expression of the different isoforms of this protein may be a cause of susceptibility to systemic lupus erythematosus (SLE). [provided by RefSeq, Jul 2008] (NCBI Entrez Gene Database, 10125)

Genes (15):
CXCL12, GNAI2, GRB2, GRK5, JUN, MAPK1, MAPK3, NOTCH1, PARP1, PLCG1, RASGRP1, SKAP1, SOS1, TRA, ZAP70
